CDK10 (cyclin dependent kinase 10)
Homo sapiens, KEA3, prePPI library

Content: binding partners predicted by PrePPI

Interacting proteins (432):
AARSD1, AATF, ABI1, ABL1, ABL2, ACVR1, ACVR1B, AKT1, AKT2, ANAPC2, ANAPC4, ANAPC5, ANK1, ANKEF1, ANKIB1, ANKK1, ANKMY2, ANKRD13B, ANKRD24, ANKRD27, ANKRD37, ANKRD49, ANKRD52, ANKRD63, ANKS1A,
ANKS3, ANKS4B, APC, APP, ARAF, ASZ1, ATM, ATRIP, AURKA, AXIN1, BABAM1, BAP1, BARD1, BCR, BMPR2, BMX, BRAF, BRCA1, BRSK1, BTRC, BUB1B, CABLES1, CABLES2, CALR, CAMK1,
CAMK2A, CAMK2B, CAMK2G, CAMK4, CAMKK1, CAMKK2, CASK, CCNA1, CCNA2, CCNB1, CCNB2, CCND1, CCND2, CCND3, CCNE1, CCNE2, CCNF, CCNG1, CCNG2, CCNK, CCNT1, CCNT2, CCNY, CD28, CDC123,
CDC16, CDC23, CDC25C, CDC37, CDC6, CDC7, CDK1, CDK13, CDK14, CDK16, CDK2, CDK20, CDK4, CDK5, CDK5R1, CDK5R2, CDK6, CDK7, CDK8, CDK9, CDKL3, CDKN1C, CDKN2A, CDKN2C, CDKN2D,
CDT1, CHEK1, CHEK2, CHERP, CHMP1A, CHUK, CIT, CLK2, CNPPD1, CREBBP, CSK, CSNK1A1, CSNK1A1L, CSNK1D, CSNK1E, CSNK1G2, CSNK2A1, CSNK2A2, CSNK2A3, CSNK2B, CTNNB1, CUL1, CUL3, CUL4A, CUL5,
DAPK1, DAPK2, DAPK3, DAZAP1, DBNL, DDB1, DDX11, DGKZ, DHX37, DLG1, DNAJC2, DNM2, DPH7, DYNLL1, DYRK1B, DYRK2, E2F1, E4F1, EGFR, EHMT1, EIF2AK1, EIF2AK2, EIF4EBP1, EP300, ERBB2,
ERN2, ESPN, ETS2, FASTKD4, FBXO31, FBXW5, FOXO4, FRK, FYN, FZR1, GABPB1, GAK, GFI1B, GNAI2, GNB2, GRK2, GRK4, GRK5, GRK6, GSK3A, GSK3B, HACE1, HDAC1, HDAC3, HERC2,
HGS, HIPK1, HIPK3, HRAS, HSF1, HSP90AB1, IKBKB, IKBKE, ILK, ING4, ING5, INPPL1, INSR, INTS1, INTS3, INVS, IRAK1, IRS2, JAK1, JAK2, JAK3, KALRN, KHDRBS1, KIDINS220, KMT2A,
KSR1, KSR2, LATS1, LATS2, LIMK1, LIMK2, LRATD2, MAD2L2, MADD, MAP2K1, MAP2K2, MAP2K3, MAP2K5, MAP2K6, MAP2K7, MAP3K10, MAP3K11, MAP3K12, MAP3K13, MAP3K14, MAP3K2, MAP3K20, MAP3K3, MAP3K4, MAP3K5,
MAP3K6, MAP3K7, MAP3K8, MAP4K1, MAP4K2, MAP4K5, MAPK1, MAPK11, MAPK12, MAPK14, MAPK3, MAPK4, MAPK7, MAPK8IP3, MAPKAPK2, MAPKAPK3, MAPKAPK5, MARK2, MARK3, MARK4, MAST3, MASTL, MATK, MDM2, MEN1,
MGMT, MKNK1, MKNK2, MMS19, MSX2, MTBP, MYC, MYLK, MYLK2, MYLK3, MYO16, NCK2, NEK11, NEK2, NEK3, NEK6, NEK8, NEK9, NLK, NOTCH1, NOTCH2, NOTCH3, NOTCH4, NPR2, NRBP1,
NUAK1, NUDCD3, NUDT12, NUMA1, NUP43, OBSCN, OXSR1, PAK1, PAK2, PAK4, PAK6, PAN2, PCNT, PDGFRB, PDPK1, PEBP1, PES1, PFAS, PHB1, PHKG2, PIK3R4, PIM1, PIM3, PIN1, PKMYT1,
PKN1, PKN3, PLA2G6, PLK1, PLK3, PLK4, PLS1, PLS3, PNCK, POLD1, POLE, PPFIA3, PPP1R16A, PPP2R1A, PPP6C, PRKAA1, PRKACA, PRKACB, PRKAR1B, PRKAR2A, PRKAR2B, PRKCA, PRKCB, PRKCD, PRKCE,
PRKCI, PRKCQ, PRKCZ, PRKD1, PRKD2, PRKD3, PRKG1, PRKG2, PRMT5, PRP4K, PSKH1, PSKH2, PSMD10, PSMD4, PTK2, PTK2B, PTPN11, PXK, RAD9A, RAF1, RASSF1, RB1, RBBP4, RIOK3, RIPK1,
RIPK3, RNASEH2A, RNF115, RNF126, RPL24, RPS6, RPS6KA1, RPS6KA2, RPS6KA4, RPS6KB1, RPS6KB2, RYK, SART1, SCRIB, SCYL2, SEMG2, SFN, SGK3, SGSM3, SHC1, SIK1, SIK3, SIN3A, SMAD3, SMARCA4,
SMG5, SNRK, SPEG, SRC, SRPK2, STAT1, STAT5A, STAT5B, STIP1, STK11, STK16, STK25, STK3, STK32C, STK36, STK38, STK38L, STK4, STK40, SYMPK, TAF1, TAF2, TANC2, TAOK1, TAOK2,
TCF3, TERF1, TESK1, TFAP4, TGFBR1, TNK2, TONSL, TP53, TP53RK, TRAF2, TRIB1, TRIB2, TRIB3, TRIM28, TRRAP, TSC2, TSSK6, TTK, UBD, ULK1, ULK3, UQCC2, USP39, VCP, VRK3,
WDR5, WNK2, YWHAB, YWHAE, YWHAQ, YWHAZ, ZAP70
